Non-Metastatic Prostate Cancer
Homo sapiens, Harmonizome dataset DisGeNET Gene-Disease Associations

Link: https://www.disgenet.org/browser/0/1/0/C4759295
Set type: disease
Association: gene-disease associations curated from genetic association studies
Measurement: genetic association by data aggregation from genome-wide association and other genetic association studies

Genes (16):
- EGFR (epidermal growth factor receptor)
- GRPR (gastrin releasing peptide receptor)
- HSD3B1 (hydroxy-delta-5-steroid dehydrogenase, 3 beta- and steroid delta-isomerase 1)
- PROS1 (protein S)
- OGG1 (8-oxoguanine DNA glycosylase)
- NPEPPS (aminopeptidase puromycin sensitive)
- PLAU (plasminogen activator, urokinase)
- PSAT1 (phosphoserine aminotransferase 1)
- PREX1 (phosphatidylinositol-3,4,5-trisphosphate dependent Rac exchange factor 1)
- CAT (catalase)
- IFI27 (interferon alpha inducible protein 27)
- FOLH1 (folate hydrolase 1)
- KLK3 (kallikrein related peptidase 3)
- CTNNB1 (catenin beta 1)
- PLAG1 (PLAG1 zinc finger)
- ACP3 (acid phosphatase 3)
